TBX21 (T-box transcription factor 21)
Homo sapiens, ChEA3 tissue library, prostate

Content: genes co-expressed with the factor in samples of this tissue

Co-expressed genes (300):
TRAV26-1, TRDV1, ARRDC5, TRAV21, TRAV12-2, CLECL1, TRAV23DV6, TRAV8-2, TRAV29DV5, TRAV9-2, CD3E, CCR7, CD3D, MTCO2P15, RP11-417P24.1, ARHGAP9, RP11-972L6.2, ADGRG5, SERPINE4P, RP11-227G15.6, SELPLG, TRAJ45, TMC8, CYCSP40, TRAV1-1,
CLEC10A, TRAV14DV4, EVI2B, DPRXP4, MYF6, RP11-20I6.1, CTD-2547E10.5, IGHV1OR15-1, RP11-294C11.4, SIRPG, REREP1Y, NDUFB8P2, TRAJ13, TRAJ53, MRPS21P7, CD4, MEOX1, RP11-686D22.10, TVP23CP2, TRAJ30, RP11-123C21.1, CCL4, RPL7AP3, TRAC, HNRNPA3P5,
RP11-271K11.6, CDH20, RP11-399E6.2, TRAJ18, RP11-927P21.8, GRAPL, TRAV25, CTD-2323K18.3, MTND2P17, RP5-1163L11.2, RP11-2A1.1, CLEC9A, RP11-177N22.2, IL2RB, IRF8, IGHV3-62, P2RX2, TRAV13-1, TRAV1-2, PRDX2P1, RP11-798G7.4, HNRNPA1P29, RP11-3K24.3, RP11-147L13.7, SGCA,
RPS3P7, MS4A1, TRAJ21, ITGAL, COX6B1P2, SPOCK2, CMA1, IGHV6-1, TRAV38-2DV8, RP11-411G7.2, RP11-19G24.2, RNASE6, RP11-452D12.1, TRAJ37, RP11-158I9.1, RPL39P28, DDI1, TRAJ32, NKG7, EIF4BP5, RP11-123C5.5, RP11-693N9.2, MTCO3P15, RP5-879K22.1, RP11-329J18.4,
ZMYND19P1, TBC1D3P5, CORO1A, TAS2R63P, CTC-421K24.1, CD37, KLF17P1, CXCR3, ESRRB, LOC100421166, CCL19, GRAP, RARRES2P4, KLRB1, RP11-434C1.5, ADGRE4P, UBA52P8, RP11-1094M14.8, GZMH, TRAV8-6, CD79B, RP11-269G24.7, RP11-271K11.5, RP11-290D2.5, RP11-456J20.2,
RP11-927P21.12, RASAL3, TRBV7-2, C1R, SERPING1, UBASH3A, F7, RPL35AP32, TRAJ17, TRBC1, RP11-19G24.1, RP11-71C5.2, RP11-263C16.2, TRAJ5, RP11-99E15.3, RP3-521E19.3, METTL21C, IL16, KLRC4-KLRK1, TRAV32, MYH6, RP11-49K24.5, RP5-867C24.1, TRIM51DP, RP11-330L19.2,
TRAJ54, PRR13P3, HLA-DPB1, CIAPIN1P, IL9RP2, COX5BP8, RP11-677M14.6, RP11-428G5.4, CST7, VAMP1, RP11-493E3.1, TRAV24, RP11-242D8.2, CCL11, NTM, PRR20FP, SLC5A11, DYNLL1P4, RASGRP2, C1S, CTA-331F8.1, TRAJ40, EVI2A, AIMP1P2, CD74,
GLUD1P5, RP11-686D22.2, IL18BP, FABP5P4, PARVG, AF146191.1, RP11-277J24.1, HLA-DOA, RP11-93O14.1, PTGER2, HMGB3P4, IL10RA, CCL5, RP11-129G17.2, RP11-94P14.1, OCA2, TRAJ35, CACNG1, HLA-DPA1, CXorf65, CMKLR1, FAIM2, HLA-DRB5, RAMP2, CTD-2017C7.3,
CCL4L2, PTGDR, RP11-216P6.2, RP5-892G5.2, HLA-DRA, RP11-1042B17.1, HNRNPA3P11, IGLC2, RPL32P26, AL355480.1, RP11-212D3.2, SEPTIN1, PLET1, RPL35AP31, RP11-757G14.3, RP11-75L1.2, RP11-23J18.1, RP11-775A1.2, KRT17P8, RP11-647O20.1, TRAV16, RP11-176H8.3, P2RX1, ARF1P2, NAPSB,
RP11-465I4.3, JAML, SEPTIN4, KRR1P1, RP11-438F14.10, RP11-93H12.3, RP11-1042B17.2, CCL3, TRAJ44, FAM204CP, NXPH3, CXCL9, TRAJ31, RP11-162A12.3, RP11-187E13.3, ACTA2, TRAJ19, FAM166AP4, ASB2, IGLV2-11, PGAM4P2, PTTG1P1, TRAJ24, MGP, IGLV1-47,
LCAT, PLAAT4, SNRPGP14, CTD-2315A10.2, RP13-638C3.6, TRAV17, RPS15AP7, TRAV12-3, RP11-807H22.6, RP11-356I18.1, A2M, OR4K4P, OSBPL9P4, RP11-627K11.3, ANKRD54P1, TRAJ11, RP11-335M9.1, C3AR1, PYGM, RP11-60E8.4, RP11-613C6.4, MFAP4, DCN, DHX58, TRAJ27,
RP11-82O19.2, SLC7A3, NME1P1, RP11-995C19.2, RP11-478C6.4, VAMP2, ADA2, SCN4A, RP11-5N19.3, CD5, FBLN5, CCL13, RP11-73E17.3, TNFSF12, RP11-210K20.6, RP11-87N3.6, AC004941.5, MTND4LP18, CTD-3193K9.1, MTND1P24, ATP5MGP6, RUBCNL, SAMD11P1, RP11-407N8.4, RP11-325E5.4
